TG(22:1(13Z)/14:0/22:6(4Z,7Z,10Z,13Z,16Z,19Z))
Homo sapiens, Harmonizome dataset HMDB Metabolites of Enzymes

Link: http://www.hmdb.ca/metabolites/HMDB51423
Set type: metabolite
Association: protein-metabolite associations by manual literature curation
Measurement: association by literature curation

Genes (34):
- APOA5 (apolipoprotein A5)
- MGLL (monoglyceride lipase)
- CD36 (CD36 molecule (CD36 blood group))
- APOC3 (apolipoprotein C3)
- SLC27A1 (solute carrier family 27 member 1)
- LIPE (lipase E, hormone sensitive type)
- CEL (carboxyl ester lipase)
- LIPC (lipase C, hepatic type)
- MTTP (microsomal triglyceride transfer protein)
- APOE (apolipoprotein E)
- P4HB (prolyl 4-hydroxylase subunit beta)
- APOA4 (apolipoprotein A4)
- APOA1 (apolipoprotein A1)
- MOGAT3 (monoacylglycerol O-acyltransferase 3)
- LIPG (lipase G, endothelial type)
- DGAT1 (diacylglycerol O-acyltransferase 1)
- DGAT2 (diacylglycerol O-acyltransferase 2)
- CPT1B (carnitine palmitoyltransferase 1B)
- CPT2 (carnitine palmitoyltransferase 2)
- APOB (apolipoprotein B)
- CETP (cholesteryl ester transfer protein)
- PNLIPRP1 (pancreatic lipase related protein 1)
- MOGAT2 (monoacylglycerol O-acyltransferase 2)
- PNLIPRP2 (pancreatic lipase related protein 2 (gene/pseudogene))
- LIPF (lipase F, gastric type)
- PNPLA3 (patatin like domain 3, 1-acylglycerol-3-phosphate O-acyltransferase)
- LIPA (lipase A, lysosomal acid type)
- MOGAT1 (monoacylglycerol O-acyltransferase 1)
- LPL (lipoprotein lipase)
- PNLIP (pancreatic lipase)
- CES1 (carboxylesterase 1)
- PNPLA4 (patatin like domain 4, phospholipase and triacylglycerol lipase)
- PLB1 (phospholipase B1)
- CPT1A (carnitine palmitoyltransferase 1A)
